SAFB2 (scaffold attachment factor B2)
Homo sapiens, ChEA3 tissue library, cervix

Content: genes co-expressed with the factor in samples of this tissue

Co-expressed genes (300):
BMP1, BRD9, ACAP3, SFSWAP, MTG2, LY6G5B, GBA2, ANAPC2, DHX34, MZF1, ZNF707, CLASRP, USP36, ATP13A1, PUS1, CEP72, MAU2, BRPF1, ANKH, FANCA, SURF6, CH507-42P11.8, GABRE, PPRC1, ILF3,
NADK, ARFGAP2, PCNT, OSBPL5, SUGP1, TRIM11, PTDSS2, PILRB, NXF1, TENT4A, TPGS1, RP11-680G24.4, KMT2D, POLE, EHMT1, PRMT7, TRAF2, WDR62, FUS, EEF1D, WDR4, SGSM3, ZNF335, GSE1, AOC2,
ANKS3, DDX56, ZNF263, SEC16A, DHX30, GGN, WDR6, OBSCN, BRD2, UPF3A, SRD5A1, CLPTM1L, PHRF1, TBCD, ZNF276, RCE1, AP2A2, ARHGAP17, FMNL1, TRMU, CTD-2522E6.4, PDCD6, MAPK8IP3, ATAD3B, GNB1L,
LRRC41, OXTR, FOXD4L1, SMARCD3, QRICH2, DUSP8P5, OGG1, ARFIP2, CELSR3, CLEC16A, CEACAM19, PDE4A, RBM14, DDX51, RANBP3, DELE1, DNAJC2, NISCH, MED17, RNASEH2C, TRMT1, CPSF4, EXOC3, SNAPC4, DMPK,
FBXO46, ADAMTS10, FBXW9, NCDN, MLLT6, DDX11, TRAPPC12, SPRN, RP11-793H13.10, COL9A3, CPSF1, PRPF38B, LTO1, TROAP, CCDC127, POLR3H, IP6K2, PI4KA, ESPL1, RTEL1, SH2B1, MTARC1, SAFB, CSNK1D, STAG3L5P,
CYTH2, AKAP8, NARF, DAZAP1, TPPP, AC012358.4, POLG, DRG2, AKAP8L, ARFGAP1, NECAB3, DDX39A, ZNF384, DDX19A, ASCC2, SPACA4, MCM5, CENPT, ASXL1, AKAP17A, MBD3, AHRR, AFAP1, PLXNA3, DDX39B,
CCDC57, SYMPK, SCRIB, PDE10A, MPST, TSSK4, MAMLD1, ROR2, SMG9, RPTOR, YJEFN3, BAG1, RHBDD3, CSTPP1, KCNV2, MTG1, LAMA5, SRRT, TRIM3, CENPM, MIB2, ZNF512B, PHF12, URB1, PDXK,
IFT140, CLK3, WASH6P, RABL6, MARK2P8, ARHGEF17, PTCD1, ACIN1, SREBF2, DIP2A, CRYBB2P1, QRICH1, TMPRSS9, FP325331.1, CHAF1A, SZT2, CRTC3, TSC2, OR6L2P, CAMKK1, KCTD13, AHSA2P, STARD8, RBM15B, SNRNP70,
MAP3K12, RAF1, CARS2, PVRIG, KLHDC4, USP19, RP11-315D16.2, ZNF500, WHRN, ENOSF1, GLCCI1, MCAM, CACTIN, ACP2, UBE2G2, ATPAF2, UNKL, LRP5L, LONP1, RPUSD4, CLDN15, SLC29A2, CYB5R5, POLR2J3, PLCD4,
PRDM6, TMEM222, SAMD11P1, USP20, ATG16L2, CALML6, WASH2P, NPIPA1, ZFYVE27, KRI1, ATXN7L2, SLC27A1, SPOUT1, CCDC12, SUGP2, MAD1L1, DGCR8, COQ4, ZBTB35, PMPCA, SIRT7, OTOG, SIRAL2, MXD4, PKN3,
DDX12P, ZNF696, TBX1, CEP295NL, MSI2, RAB11FIP3, COL7A1, TAF1C, CLCN7, DCAF13P2, PRKRIP1, WASH5P, ZSCAN25, CDK10, TAMM41, HEXIM1, NASP, TRMT2A, FAM193B, SORBS2, INPPL1, CCDC137, P3H4, NSUN5P1, RP11-288K12.1,
SLC38A10, BIN1, GOLGA8N, POLR2J2, DHX37, DPH7, MIGA2, ZNF76, LONRF3, SLC22A5, RP11-57A19.4, GCDH, DRC2, WRAP73, RP4-816N1.8, TSPAN4, ZNF7, LENG8, NFATC2IP, GOLGA3, ZMYND19, MED9, U2AF1, CNTROB, AC093838.4
